Organism: Arabidopsis thaliana
Source: Gene Ontology annotations
Aspect: biological process
Evidence codes: IBA biological aspect of ancestor

Genes annotated directly (1):
- AT5G15390 (tRNA/rRNA methyltransferase (SpoU) family protein): involved in, IBA

GO term: tRNA guanine ribose methylation
The process whereby a guanosine residue in a tRNA is methylated on the 2'-hydroxyl group of the ribose moiety.
Identifier: GO:0002938
Parent terms: is a tRNA nucleoside ribose methylation
